microRNA set: snRNA transcription by RNA polymerase II (GO:0042795)
Species: Mus musculus
Database: miEAA, GO Annotations indirect mature

microRNAs (26):
mmu-miR-1187, mmu-miR-1192, mmu-miR-1198-5p, mmu-miR-297a-5p, mmu-miR-297b-5p, mmu-miR-297c-5p, mmu-miR-30a-5p, mmu-miR-30b-5p, mmu-miR-30c-5p, mmu-miR-30d-5p, mmu-miR-30e-5p, mmu-miR-324-3p, mmu-miR-340-5p, mmu-miR-384-5p, mmu-miR-466a-5p, mmu-miR-466e-5p, mmu-miR-466f-3p, mmu-miR-466n-3p, mmu-miR-466p-5p, mmu-miR-467f, mmu-miR-495-3p, mmu-miR-5101, mmu-miR-511-3p, mmu-miR-669h-3p, mmu-miR-669k-3p,
mmu-miR-675-3p
